contractile fiber (GO:0043292)
Homo sapiens, miEAA, GO Annotations indirect mature

microRNAs (60):
hsa-miR-10a-5p, hsa-miR-1179, hsa-miR-1207-5p, hsa-miR-1271-5p, hsa-miR-133a-3p, hsa-miR-133b, hsa-miR-182-5p, hsa-miR-186-5p, hsa-miR-192-5p, hsa-miR-196b-5p, hsa-miR-215-5p, hsa-miR-25-3p, hsa-miR-26b-5p, hsa-miR-30a-5p, hsa-miR-30b-5p, hsa-miR-30c-5p, hsa-miR-30d-5p, hsa-miR-30e-5p, hsa-miR-32-5p, hsa-miR-335-5p, hsa-miR-3616-3p, hsa-miR-363-3p, hsa-miR-3662, hsa-miR-367-3p, hsa-miR-4325,
hsa-miR-448, hsa-miR-4645-3p, hsa-miR-4736, hsa-miR-4761-3p, hsa-miR-4763-3p, hsa-miR-4777-5p, hsa-miR-5007-3p, hsa-miR-518d-5p, hsa-miR-518e-5p, hsa-miR-518f-5p, hsa-miR-519a-5p, hsa-miR-519b-5p, hsa-miR-519c-5p, hsa-miR-520c-5p, hsa-miR-522-5p, hsa-miR-523-5p, hsa-miR-526a-5p, hsa-miR-548aa, hsa-miR-548ac, hsa-miR-548ap-3p, hsa-miR-548bb-3p, hsa-miR-548d-3p, hsa-miR-548h-3p, hsa-miR-548t-3p, hsa-miR-548v,
hsa-miR-548z, hsa-miR-5587-5p, hsa-miR-5700, hsa-miR-6507-5p, hsa-miR-7150, hsa-miR-7703, hsa-miR-92a-3p, hsa-miR-92b-3p, hsa-miR-93-3p, hsa-miR-96-5p
